# MP_ABNORMAL_SUBCLAVIAN_ARTERY_MORPHOLOGY

Organism: Mus musculus
Source: MSigDB 2026.2.Mm, Mammalian Phenotype Ontology

any structural anomaly of the right or left subclavian arteries; the right subclavian artery normally extends from the brachiocephalic artery to the right side of the body and the left subclavian artery extends from the aortic arch to the left side of the body

Members (55):
Chtop Fbln1 Lama5 Edn1 Brd2 Rala Rpgrip1l Prmt7 Fgf15 4933434E20Rik Ednra Ece1 Tbx1 Kat6a Chd7 Vegfa Vangl2 Eln Tcf7l2 Sec24b Myo9a Polb Eya1 Cited2 Dhx35
Amn Cfc1 Gbx2 Prdm1 Tfap2a Tulp4 Ripply3 Ermp1 Pax9 Cmip Mgrn1 B9d2 Chrd Dnah5 Plxnd1 Aldh1a2 Col4a2 Mus81 H13 Morc2a Rere Hoxa1 Foxh1 Qsox1 Pax3
Tgfb2 Nsun2 Dnah11 Pdgfrb Crkl

Exact source: MP:0003395
